Organism: Canis lupus familiaris
Source: Gene Ontology annotations
Aspect: molecular function
Evidence codes: IEA electronic annotation; ISS sequence or structural similarity

Genes annotated directly (2):
- SULT1A1 (sulfotransferase family, cytosolic, 1A, phenol-preferring, member 1): enables, ISS
- SULT1C3 (sulfotransferase family 1C member 3): enables, IEA

GO term: 3'-phosphoadenosine 5'-phosphosulfate binding
Binding to 3'-phosphoadenosine 5'-phosphosulfate (PAPS), a naturally occurring mixed anhydride. It is an intermediate in the formation of a variety of sulfo compounds in biological systems.
Identifier: GO:0050656
Synonyms: 3'-phosphoadenosine 5'-phosphosulphate binding; 3'-phosphoadenylyl-sulfate binding; adenosine 3'-phosphate 5'-phosphosulfate binding; PAPS binding; phosphoadenosine phosphosulfate binding
Parent terms: is a adenyl ribonucleotide binding; is a anion binding; is a sulfur compound binding
